GO term: osteoblast proliferation
Species: Gallus gallus
Database: Gene Ontology annotations
Description: The multiplication or reproduction of osteoblasts, resulting in the expansion of an osteoblast cell population. An osteoblast is a bone-forming cell which secretes an extracellular matrix. Hydroxyapatite crystals are then deposited into the matrix to form bone.
Identifier: GO:0033687
Parent terms: is a cell population proliferation
Aspect: biological process
Evidence codes: IEA electronic annotation

Genes annotated directly (1):
- FIGNL1 (fidgetin like 1): involved in, IEA
